GO term: protein sequestering activity
Species: Schizosaccharomyces pombe
Database: Gene Ontology annotations
Description: Binding to a protein to prevent it from interacting with other partners or to inhibit its localization to the area of the cell or complex where it is active.
Identifier: GO:0140311
Parent terms: is a molecular sequestering activity
Child terms with annotated genes: actin monomer sequestering activity (1)
Aspect: molecular function
Evidence codes: EXP inferred from experiment; IBA biological aspect of ancestor; IEA electronic annotation; IMP mutant phenotype; IPI physical interaction; TAS traceable author statement

Genes annotated directly (10):
- ank1 (ankyrin repeat-containing protein): enables, EXP (has input myo1; occurs in cytoplasm; part of endocytosis) PMID:37531259
- fra2 (iron-sensor Fra2): enables, EXP (has input php4; occurs in cytosol) PMID:25806539
- grx4 (CIA machinery monothiol glutaredoxin Grx4): enables, EXP (has input php4) PMID:25806539
- mas5 (DNAJ domain-containing protein Mas5): enables, EXP PMID:32075773
- mei2 (RNA-binding protein Mei2): enables, EXP (happens during single-celled organism vegetative growth phase; has input mmi1; occurs in Mei2 nuclear dot complex; part of positive regulation of nuclear mRNA surveillance of meiosis-specific transcripts) PMID:16823445
- ofd1 (2-oxoglutarate and Fe(2+) dioxygenase domain-containing protein 1): enables, IPI with sre1 (happens during cellular response to hypoxia; has input sre1; part of negative regulation of SREBP signaling pathway) PMID:22017871
- rad24 (14-3-3 protein Rad24): enables, IPI with cdc25 (has input cdc25; occurs in cytoplasm; part of mitotic G2 DNA damage checkpoint signaling) PMID:10523629; IPI with cdc25 (has input cdc25; occurs in cytoplasm; part of mitotic DNA replication checkpoint signaling) PMID:10523629; IMP (has input PR:000027586; part of negative regulation of cell cycle switching, mitotic to meiotic cell cycle) PMID:11818066; IPI with cdc25 (happens during mitotic G2 phase; happens during cellular response to salt stress; has input cdc25; occurs in cytoplasm) PMID:15629716; 5 more
- rad25 (14-3-3 protein Rad25): enables, EXP (has input pho7) PMID:40015273; IEA
- SPOM_SPAC926.06C (leucine-rich repeat-containing protein): enables, IBA
- yih1 (protein Yih1): enables, TAS (has input gcn1) PMID:24333428

Further genes annotated to more specific terms (1):
twf1
